# glutathione-disulfide reductase (NADPH) activity

Organism: Pseudomonas aeruginosa PAO1
Source: Gene Ontology annotations
Aspect: molecular function
Evidence codes: IEA electronic annotation; ISS sequence or structural similarity

Catalysis of the reaction: 2 glutathione + NADP+ = glutathione disulfide + NADPH + H+.

Genes annotated directly (1):
- gor (glutathione reductase): enables, IEA; ISS

Identifier: GO:0004362
Synonyms: glutathione reductase activity; glutathione-disulfide reductase (NADP) activity; glutathione-disulfide reductase activity; glutathione-disulphide reductase activity
Parent terms: is a glutathione disulfide oxidoreductase activity; is a antioxidant activity; is a oxidoreductase activity, acting on a sulfur group of donors, NAD(P) as acceptor
